microRNA set: ZNF581
Species: Homo sapiens
Database: miEAA, TransmiR Transcription factors precursor

microRNAs (1):
hsa-mir-4485
